Signature: Thyroid_Arora09_27genes
Species: Homo sapiens
Database: GeneSigDB
Description: Table 1. Sixty-One Genes Differentially Expressed Between Benign  Borderline  and/or Malignant Thyroid Lesions Differentially expressed between benign and borderline/malignant lesions; * Fold change is shown relative to benign lesions.
Tissue: Thyroid
Study organism: Human
Platform: multiple platforms
Source paper: PMID 19658182, Table1a1

Genes (23):
- KIT (KIT proto-oncogene, receptor tyrosine kinase)
- TSPAN12 (tetraspanin 12)
- SPTAN1 (spectrin alpha, non-erythrocytic 1)
- FGFR2 (fibroblast growth factor receptor 2)
- TNS3 (tensin 3)
- COL9A3 (collagen type IX alpha 3 chain)
- FLRT1 (fibronectin leucine rich transmembrane protein 1)
- LRP4 (LDL receptor related protein 4)
- PSD3 (pleckstrin and Sec7 domain containing 3)
- MATN2 (matrilin 2)
- DUSP4 (dual specificity phosphatase 4)
- ARHGAP6 (Rho GTPase activating protein 6)
- CDH16 (cadherin 16)
- CITED2 (Cbp/p300 interacting transactivator with ED-rich tail 2)
- TIAM1 (TIAM Rac1 associated GEF 1)
- FMOD (fibromodulin)
- ELMO1 (engulfment and cell motility 1)
- ANK2 (ankyrin 2)
- EFEMP1 (EGF-like fibulin extracellular matrix protein 1)
- GATM (glycine amidinotransferase)
- TFCP2L1 (transcription factor CP2 like 1)
- CITED1 (Cbp/p300 interacting transactivator with ED-rich tail 1)
- SLIT1 (slit guidance ligand 1)
